# regulation of clathrin-dependent endocytosis

Organism: Gallus gallus
Source: Gene Ontology annotations
Aspect: biological process
Evidence codes: IBA biological aspect of ancestor; IEA electronic annotation

Any process that modulates the frequency, rate or extent of clathrin-mediated endocytosis.

Genes annotated directly (5):
- AAK1 (AP2 associated kinase 1): involved in, IEA
- BMP2K (BMP2 inducible kinase): involved in, IBA
- CCDC32 (coiled-coil domain containing 32): involved in, IEA
- SMAP1 (small ArfGAP 1): involved in, IBA
- USH1G (USH1 protein network component sans): involved in, IEA

Further genes annotated to more specific terms (4):
- UNC119 (unc-119 lipid binding chaperone)
- DAB2 (DAB adaptor protein 2)
- NEU3 (neuraminidase 3)
- DGKD (diacylglycerol kinase delta)

Identifier: GO:2000369
Synonyms: regulation of clathrin coated pit-dependent endocytosis; regulation of clathrin-mediated endocytosis
Parent terms: is a regulation of receptor-mediated endocytosis
Regulates: regulates clathrin-dependent endocytosis
Child terms with annotated genes: negative regulation of clathrin-dependent endocytosis (2); positive regulation of clathrin-dependent endocytosis (2)
